Organism: Homo sapiens
Source: ChEA3 tissue library, circulatory
Content: genes co-expressed with the factor in samples of this tissue

Co-expressed genes (300):
APC2, SRC, SBNO2, WDR81, UNC93B1, PLEKHM2, ZNF316, PPAN-P2RY11, ALX3, CFAP410, IQCE, ARHGAP39, FBXW4, RP11-1212A22.1, RP5-1187M17.10, ANKRD24, FLYWCH1, ASIC3, KATNIP, AOC2, AP5Z1, ZNF696, RBCK1, ZNF777, ASPSCR1,
AXIN1, RHBDL1, NLGN3, OGFOD3, KLC2, TSNARE1, MAP3K10, CLASRP, ZNF425, LRSAM1, ZFP41, PKD1P6, PLEKHH3, TRIP10, FBXO17, RP11-45M22.4, COL11A2, ANKS3, KLHL26, SCAMP4, SLC66A1, DMPK, GMEB2, ZBTB48, ZNF335,
ZNF385A, TSSK5P, C19orf25, PRICKLE3, ZNF837, AGRN, TMCO4, GNB1L, KIAA0930, KCTD13, PGAP3, PISD, FBXO31, SNAPC4, CCDC183, ANKRD16, HSF4, MTG2, MYBBP1A, FBF1, SLC9A5, LRRC14, ANO7L1, ASB6, OGFR,
HPX, C17orf100, ZNF212, ZC3H3, LPAR2, INPP5J, KLHL29, PPP1R3F, AC005077.14, ADAMTS13, CACNB1, SIRT7, TFE3, NFKBIB, ZNF213, IRF2BP1, TENT5B, NPHP4, UCN, ZNF746, ABHD16B, CEP170B, ZNF628, LAMA5, CDK20,
ARTN, TRMT61A, SCNN1D, DVL1, GDF1, SSH3, TIMM44, XAB2, RHBDD3, AMIGO3, SLC39A3, FRS3, ZFPM1, HGS, GLI4, PPP1R37, ABHD8, CBARP, GRINA, ZNF446, RP11-250H24.2, C1QTNF12, CACTIN, GDF15, CLCN7,
METTL25B, BMP8A, REXO1, USP20, GUCA1B, ZNF319, FCHSD1, TBC1D3P5, TMEM54, CLIP2, FAM131C, RAPGEFL1, ZSCAN12P1, PPP1R16A, ACAP3, SBF1, PPP1R13L, GET4, KPTN, PLCH2, ZNF408, PSEN2, KIFC2, TICAM1, TMEM175,
REEP6, RPTOR, DCAF4, RP4-800G7.2, MIEF2, ATP13A1, ZNF598, RCE1, BCAN, CAPN15, SLC45A1, TADA2B, RP4-669L17.8, AIRIM, DAGLA, TAB1, NFKBIL1, REM2, ZNF707, CARD9, GPR137, BAHCC1, RNF123, HSD17B1, RP11-330H6.5,
DPH1, CAMKK1, TMEM86B, ELFN2, FAM90A25P, LBX2, STX1A, SPATA2, LRRC47, R3HDM4, MIB2, SUPT5H, ZBTB7B, VPS37D, TSSK6, RP4-740C4.5, RP11-514P8.6, GAK, ALKBH4, SNX8, OVGP1, PORCN, TTC7A, CLUH, GPR153,
NEURL4, KLHL17, TNK1, CCDC154, GALNS, CTDP1, TRIM11, TMEM161A, TKFC, DLG5, PAQR6, POLRMT, ARFIP2, CRAT, CCDC78, NCOR2, STRN4, ZNF574, CYSRT1, DNASE1L2, TMPRSS9, ANKRD23, BORCS8-MEF2B, HDAC10, SH2B2,
SLC25A42, ZNF653, SPATA2L, SPNS1, SPATA20, CUEDC1, RP11-958N24.1, PIP5KL1, FAAP20, CTSD, PRKRIP1, DPP7, SLC3A2, ZNF865, ZNF579, SPPL2B, FBXL14, ALOX12, SLC26A11, RARA, EPHA2, KRTAP5-2, SNORC, MBD1, ZNF517,
CTD-2575K13.6, TPRA1, PYY2, KIF7, ZNF512B, CTNS, SPSB2, FAM86B1, MC1R, TPRN, ST3GAL3, AMH, GNG3, HGFAC, C6orf47, TBC1D17, CHD5, FBXO6, MATN1, PLXNB2, FKBP8, FBXO44, GP1BA, URAHP, IGFALS,
VAC14, LAMB3, DENND6B, AJM1, ZNF500, VSIG10L, WDR24, HDAC11, ENKD1, DVL2, FBXO41, DOHH, LSM14B, MGRN1, SEMA4B, AC068134.10, SLC9A8, SOX15, ZNF205, OSGIN1, KLF16, FBXL8, PLEKHM1, EVI5L, NLRX1

Transcription factor: ZNF783 (zinc finger protein 783)
